PODXL2 (Homo sapiens): relations recorded in MSigDB transcription factor motif sets

PODXL2 has its expression controlled by NR1H3; RXRB.